Transcription factor: ZBTB38 (zinc finger and BTB domain containing 38)
Species: Homo sapiens
Database: ChEA3, ARCHS4 co-expression library
Content: the 300 genes whose expression follows the factor's most closely across public RNA-seq samples

Co-expressed genes (300):
TXNDC5, ITGB7, PALM2AKAP2, TRAM2, IL6ST, GNG12, CRIM1, ITGB1, TRIO, CAST, FRMD6, MYO1E, UHMK1, MYOF, ARHGEF12, OSMR, FNDC3B, TEAD1, EVC, ATL3, CAPN2, ITGAV, TNFRSF17, IGLL5, H3-3A,
ARFGEF2, SPTBN1, SEMA7A, ASPH, HEG1, SEL1L, LMAN1, NT5E, ERBIN, DST, SSR3, IGLC1, ADAM9, LAMC1, EDEM3, NR3C1, PLOD2, MYH9, SETD7, MICAL2, FBN1, ROCK2, IQGAP1, DDR2, LMO7,
NEK7, CAV1, CREB3L2, DCBLD2, MCFD2, DNAJC13, FAM114A1, CAVIN1, RASSF8, LNPEP, ATP2B4, ZMAT3, TRIP12, TRAM1, HDLBP, GLS, MYO1C, MYLK, TPM4, CD59, IGKV3D-15, CLIP4, PPFIBP1, ATP8B2, FAM120A,
ANKRD33B, MACF1, CALU, AHNAK, TACC1, CLIC4, PTPN14, ANXA6, LAMB1, CLMP, VEGFC, PRKD3, GALNT10, ITPRIPL2, CLPTM1L, MAN2A1, SH3PXD2A, BPNT2, RAB11FIP5, ATP11B, MBD2, CLTC, EFR3A, LIMA1, IGLV2-14,
ECPAS, MDFIC, ITGA2, MPRIP, IRF4, BIRC6, SECISBP2L, ATP8B1, AFF4, UBE3C, ALCAM, PARVA, KIAA1217, PTPRM, ITGA3, ZFP91, ALDH1L2, STARD13, ATP13A3, EXT1, IKZF2, GOLGA3, LPP, AHNAK2, BMPR2,
SSH1, DUSP5, FKBP9, SLK, DLG1, SEC61A1, CAV2, TMOD3, NRP1, LAMA4, TXNRD1, TNS3, THBS1, NIBAN2, SLFN5, FN1, USP53, RPS15, CAMSAP2, SMAD3, DPY19L1, RRBP1, ITPR3, IGLV3-21, ATP5MC2,
MBNL1, EDEM1, SNTB2, TNFRSF13B, GBE1, ITGA1, MDK, GREM1, MAP4, MBNL2, DLC1, SNRPF, SNX25, UGGT1, ZC3H11A, CHPF2, TIPARP, FGF2, LOXL2, HNRNPA1, TMED7, SETX, EHD2, PHLDB2, CBX2,
RIC1, AHR, PRRX1, TLN1, UBR3, GPR15, ARSJ, MMP2, ATP10D, FLNB, OPTN, KCNMA1, AKAP11, LIMD1, COL6A3, NFAT5, CYBRD1, TWSG1, CENPV, NDUFB11, ASCC3, FLNA, COL12A1, LTBP2, FSTL1,
TXNDC11, HIC1, PTPN11, TWF1, GPRC5D, TIMP2, KIF5B, CDC50A, SEPTIN10, CD109, EPG5, KIRREL1, JCHAIN, NCEH1, ARHGEF28, NFE2L1, SALL2, AFAP1, UAP1, ZC3H12C, NUFIP2, MTDH, SLC38A2, ANXA2, RAI14,
SAMD4A, CANX, KTN1, MARCKSL1, PALLD, RPL15, USP34, B4GALT1, SMARCA2, NCKAP1, ASH1L, INHBA, CLIP1, BMAL2, KIF13A, NOTCH2, GOLGA4, TGOLN2, ELL2, LGALS1, LY75, IGHD1-1, IGHD1-14, IGHD1-20, IGHD1-26,
IGHD1-7, IGHD1OR15-1A, IGHD1OR15-1B, IGHD2-21, IGHD4-11, IGHD4-17, IGHD4-23, IGHD4-4, IGHD4OR15-4A, IGHD4OR15-4B, IGHD5-12, IGHD5-18, IGHD5-24, IGHD5-5, IGHD5OR15-5A, IGHD5OR15-5B, IGHD6-13, IGHD6-19, IGHD6-25, IGHD6-6, IGHD7-27, IGHVIII-22-2, TRBD1, TRDD1, TRDD2,
TRDD3, NMTRS-TGA3-1, DOCK9, ELOCP4, TRIM60P10Y, TGFBI, SEC24A, PPP1R16B, KRTAP5-14P, ELOCP13, APEX1, ERGIC1, IGF2BP1, EPS8, TSPY21P, PURB, YWHAEP2, SERINC3, ACTN4, IGHD2OR15-2A, IGHD2OR15-2B, LSM4, DOCK1, TGFBR2, ELK4
